FOXB1 (Homo sapiens): relations recorded in curated interaction databases

FOXB1 interacts with AARS2 (IntAct/BioGRID) [PMID 25609649]; ADAR (IntAct/BioGRID) [PMID 25609649]; ANP32CP (IntAct/BioGRID) [PMID 25609649]; ARID3A (IntAct/BioGRID) [PMID 25609649]; ARID3B (IntAct/BioGRID) [PMID 25609649]; BTAF1 (IntAct/BioGRID) [PMID 25609649]; CCAR2 (IntAct/BioGRID) [PMID 25609649]; CHD1L (IntAct/BioGRID) [PMID 25609649]; COG5 (IntAct/BioGRID) [PMID 25609649]; COPA (IntAct/BioGRID) [PMID 25609649]; COPB1 (IntAct/BioGRID) [PMID 21988832]; COPG1 (IntAct/BioGRID) [PMID 25609649]; CTBP2 (IntAct/BioGRID) [PMID 25609649]; CTNNB1 (IntAct/BioGRID) [PMID 25609649]; CTNND1 (IntAct/BioGRID) [PMID 25609649]; DARS1 (IntAct/BioGRID) [PMID 25609649]; DARS2 (IntAct/BioGRID) [PMID 25609649]; DDX39A (IntAct/BioGRID) [PMID 25609649]; DHFR (IntAct/BioGRID) [PMID 25609649]; DUSP9 (IntAct/BioGRID) [PMID 25609649]; DYNC1H1 (IntAct/BioGRID) [PMID 25609649]; E4F1 (IntAct/BioGRID) [PMID 25609649]; ECPAS (IntAct/BioGRID) [PMID 25609649]; EEF1D (IntAct/BioGRID) [PMID 25609649]; EIF4G1 (IntAct/BioGRID) [PMID 25609649].
FOXB1 interacts with FUBP3 (IntAct/BioGRID) [PMID 25609649]; GADD45GIP1 (IntAct/BioGRID) [PMID 25609649]; GAPVD1 (IntAct/BioGRID) [PMID 25609649]; GBF1 (IntAct/BioGRID) [PMID 25609649]; GTF3C1 (IntAct/BioGRID) [PMID 25609649]; GTF3C2 (IntAct/BioGRID) [PMID 25609649]; GTF3C3 (IntAct/BioGRID) [PMID 25609649]; GTF3C4 (IntAct/BioGRID) [PMID 25609649]; GTF3C5 (IntAct/BioGRID) [PMID 25609649]; HEATR1 (IntAct/BioGRID) [PMID 25609649]; HIC2 (IntAct/BioGRID) [PMID 25609649]; HK2 (IntAct/BioGRID) [PMID 25609649]; HK3 (IntAct/BioGRID) [PMID 25609649]; HNRNPUL2 (IntAct/BioGRID) [PMID 25609649]; HOXA10 (IntAct/BioGRID) [PMID 25609649]; HOXD13 (IntAct/BioGRID) [PMID 25609649]; HUWE1 (IntAct/BioGRID) [PMID 25609649]; IARS1 (IntAct/BioGRID) [PMID 25609649]; IQGAP2 (IntAct/BioGRID) [PMID 25609649]; KPNA1 (IntAct/BioGRID) [PMID 25609649]; KRT31 (IntAct/BioGRID) [PMID 25416956]; KRT40 (IntAct/BioGRID) [PMID 25416956]; KRTAP10-3 (BioGRID) [PMID 25416956]; KRTAP10-8 (IntAct/BioGRID) [PMID 25416956]; LARS1 (IntAct/BioGRID) [PMID 25609649].
FOXB1 interacts with LIG3 (IntAct/BioGRID) [PMID 25609649]; LIG4 (IntAct/BioGRID) [PMID 25609649]; LMNB2 (BioGRID) [PMID 25609649]; LRP1 (IntAct/BioGRID) [PMID 25609649]; LRWD1 (IntAct/BioGRID) [PMID 25609649]; MACROH2A1 (IntAct/BioGRID) [PMID 25609649]; MEN1 (IntAct/BioGRID) [PMID 25609649]; MRPL18 (IntAct/BioGRID) [PMID 25609649]; MRPL20 (IntAct/BioGRID) [PMID 25609649]; MRPL24 (IntAct/BioGRID) [PMID 25609649]; MRPL27 (IntAct/BioGRID) [PMID 25609649]; MRPL3 (IntAct/BioGRID) [PMID 25609649]; MRPL38 (IntAct/BioGRID) [PMID 25609649]; MRPL45 (IntAct/BioGRID) [PMID 25609649]; MRPL50 (IntAct/BioGRID) [PMID 25609649]; MRPL51 (IntAct/BioGRID) [PMID 25609649]; MRPS30 (IntAct/BioGRID) [PMID 25609649]; NAA40 (BioGRID) [PMID 25609649]; NCAPD2 (IntAct/BioGRID) [PMID 25609649]; NCAPH (IntAct/BioGRID) [PMID 25609649]; NDUFV2 (IntAct/BioGRID) [PMID 25609649]; NHEJ1 (IntAct/BioGRID) [PMID 25609649]; NOC2L (IntAct/BioGRID) [PMID 25609649]; NOTCH2NLA (IntAct/BioGRID) [PMID 25416956]; NOVA1 (IntAct/BioGRID) [PMID 25609649].
FOXB1 interacts with NOVA2 (IntAct/BioGRID) [PMID 25609649]; NSDHL (IntAct/BioGRID) [PMID 25609649]; NUP160 (IntAct/BioGRID) [PMID 25609649]; NUP205 (IntAct/BioGRID) [PMID 25609649]; PA2G4 (IntAct/BioGRID) [PMID 25609649]; PARP2 (IntAct/BioGRID) [PMID 25609649]; PAXX (IntAct/BioGRID) [PMID 25609649]; PDS5A (IntAct/BioGRID) [PMID 25609649]; PHF5A (IntAct/BioGRID) [PMID 21988832]; POLE (IntAct/BioGRID) [PMID 25609649]; PRPF31 (IntAct/BioGRID) [PMID 25609649]; QARS1 (IntAct/BioGRID) [PMID 25609649]; RALY (IntAct/BioGRID) [PMID 25609649]; RANBP2 (IntAct/BioGRID) [PMID 25609649]; RANGAP1 (IntAct/BioGRID) [PMID 25609649]; RCC1 (IntAct/BioGRID) [PMID 25609649]; RIF1 (IntAct/BioGRID) [PMID 25609649]; RPA2 (IntAct/BioGRID) [PMID 25609649]; RPA3 (IntAct/BioGRID) [PMID 25609649]; SACM1L (IntAct/BioGRID) [PMID 25609649]; SALL1 (IntAct/BioGRID) [PMID 25609649]; SATB1 (IntAct/BioGRID) [PMID 25609649]; SATB2 (IntAct/BioGRID) [PMID 25609649]; SCRIB (IntAct/BioGRID) [PMID 25609649]; SF3A3 (IntAct/BioGRID) [PMID 25609649].
FOXB1 interacts with SF3B1 (IntAct/BioGRID) [PMID 25609649]; SIX5 (IntAct/BioGRID) [PMID 25609649]; SKP2 (IntAct/BioGRID) [PMID 25609649]; SMARCA5 (IntAct/BioGRID) [PMID 25609649]; SMC1A (IntAct/BioGRID) [PMID 25609649]; SMC2 (IntAct/BioGRID) [PMID 25609649]; SMC3 (IntAct/BioGRID) [PMID 25609649]; SMC4 (IntAct/BioGRID) [PMID 25609649]; SMPD4 (IntAct/BioGRID) [PMID 25609649]; STAG2 (IntAct/BioGRID) [PMID 25609649]; SUGP2 (BioGRID) [PMID 25609649]; SYMPK (IntAct/BioGRID) [PMID 25609649]; TFAP2A (IntAct/BioGRID) [PMID 25609649]; TLE1 (IntAct/BioGRID) [PMID 25609649]; TLE3 (IntAct/BioGRID) [PMID 25609649]; TLE4 (IntAct/BioGRID) [PMID 25609649]; TOMM40 (IntAct/BioGRID) [PMID 25609649]; TP53 (IntAct/BioGRID) [PMID 25609649]; TRIM27 (IntAct/BioGRID) [PMID 25416956]; UBE4A (IntAct/BioGRID) [PMID 25609649]; UBR5 (IntAct/BioGRID) [PMID 25609649]; UFL1 (IntAct/BioGRID) [PMID 25609649]; VARS1 (IntAct/BioGRID) [PMID 25609649]; WAPL (IntAct/BioGRID) [PMID 25609649]; XPO7 (BioGRID) [PMID 25609649].
FOXB1 interacts with XRCC1 (IntAct/BioGRID) [PMID 25609649]; YARS1 (IntAct/BioGRID) [PMID 25609649]; YY1 (IntAct/BioGRID) [PMID 25609649]; ZBTB33 (IntAct/BioGRID) [PMID 25609649]; ZBTB40 (IntAct/BioGRID) [PMID 25609649]; ZFHX4 (IntAct/BioGRID) [PMID 25609649]; ZFR (IntAct/BioGRID) [PMID 25609649]; ZNF131 (IntAct/BioGRID) [PMID 25609649].